# sympathetic chain

Organism: Homo sapiens
Source: Harmonizome dataset TISSUES Text-mining Tissue Protein Expression Evidence Scores
Set type: tissue
Association: protein-tissue associations from automated text-mining of biomedical literature
Measurement: association by text-mining

Either of the pair of ganglionated longitudinal cords of the sympathetic nervous system of which one is situated on each side of the spinal column. (BRENDA Tissue and Enzyme Source Ontology, BTO_0001834)

Genes (322):
TH, NGF, NPY, DBH, TAC1, VIP, CALCA, GAL, ACHE, GPC3, CHAT, NPS, CHRNA4, PNMT, SLC18A3, KCNQ2, SST, NKAPD1, PIH1D2, KNG1, SLC6A2, BCHE, STMN2, PLPP6, CNTF,
PDYN, KCNQ3, NTF3, AANAT, GLTP, ADCYAP1, TRAPPC9, SYP, PCDHA7, ARTN, GDNF, PHOX2A, SCN9A, CA5B, DDC, P2RX3, MARCHF7, ASCL1, NTS, NRTN, SDHD, P2RX2, REEP2, GAP43, SCGN,
TACR1, TTLL7, PPY, HTR3A, SCG2, SDHB, ATP6V1F, VAPA, HAND2, GRM2, NGFR, CALM3, CALM2, CALM1, UNC13A, KCNK4, MYCN, DRGX, ATF3, SEMA3A, BDNF, SLC18A2, SOX10, SUCLG2, DECR1,
CALB1, CNRIP1, CACNA1B, TIMM8B, SDHC, ADRB1, MOB4, CCK, STRN4, GRM4, GNB5, SPATS2L, ENO2, PNOC, PEG10, HOMER2, TUBA1A, FOS, HTRA1, MYO5A, CNR1, RIMS1, MRGPRX1, KCNB2, PENK,
SYT1, GNAQ, PSD, SEMA6A, NTF4, PCGF1, SYN1, SEMA3F, NAALADL1, SCAMP2, GRM1, SYBU, NAPA, MBOAT7, CAMK2N2, CALB2, MTX3, DRG2, TRPC7, SLC30A7, KCNK10, DAG1, RET, PHOX2B, CBLN3,
PGLS, NRP1, CBS, SV2A, HOMER1, C1D, REEP1, TRH, NOL3, OPRL1, FFAR3, JUN, SNPH, GCG, DLGAP1, KIF5B, RIC8A, GNAT1, PLXNA1, LTK, SEMA6B, SCN8A, IFT122, CBLN2, RESP18,
ADCY2, TRPV1, AKAP7, KIFAP3, GDF5, SV2C, SATB2, ADRA2C, ODF2, GNAT2, HBG2, MTX2, POMC, B3GAT1, KCNK2, EHMT1, LSS, MGAM, UBQLN1, SCN3A, ELP1, GNRH1, RPIA, MYO1B, COMT,
INS, ELAVL3, KCNJ5, PTGDS, MYLK, CHGA, TEN1, HCRT, GABBR1, MAP2, ALB, TRIM15, TRIM10, PAM16, GNAZ, INSRR, SERPINB8, SRRM1, GRM7, IL1RAP, ADORA1, CARTPT, GRIA4, HTR3B, MLX,
INTU, SLC4A8, MTX1, SCN10A, TRIM26, STRN, GRM5, GALP, PAM, NT5E, BNIP2, TTL, BSN, HTR5A, DNM2, GAST, DMD, SNAPIN, DLAT, TPTE, GNAS, GRP, RACGAP1, PLXNA4, SV2B,
GRM6, AGPS, KCNK18, ASMT, ITCH, CD6, PSMA2, KIF1A, NCK1, PLCB4, MAOA, SERPINA4, HRH1, THY1, KCNE1, SRGN, YJU2B, SLC7A4, SHANK2, ADRA1B, MAOB, SYT7, SLC30A3, VIPR2, PGRMC2,
GNA15, BANF1, REXO2, TMEM132D, RGMB, NOTUM, STX8, TIPARP, GNA11, GGN, CADM1, TRIM47, SPON1, CAV2, MN1, MAPK8, ART3, TRPM8, PTPRG, ANKRD1, ITPR3, BORA, SHANK3, NCBP1, EDA,
GPR148, NPPA, SYT2, PDE9A, BIRC2, PZP, PPT1, NSF, DNMT3L, EEF2, TNS1, TNXA, TNXB, ACE2, KRT86, DCPS, CAMK2G, WRN, KCNK9, BTNL2, TSPO, LAD1, LGALS4, LHX3, NELFCD,
GSTA2, GSTA1, XIAP, UBA52, WDFY2, MARS1, PRSS21, NOS3, FKBP4, GRIA1, ISL1, EIF4G2, HNRNPDL, COLQ, NRG1, TMEM245, COLEC12, CHGB, ADA, NDUFB11, KCNQ5, VEZF1
